Gene set: Human cosavirus E VP1
Species: Homo sapiens
Database: Enrichr library Virus-Host PPI P-HIPSTer 2020
Set type: human proteins that interact, or are predicted to interact, with a virus or viral protein
Resource: http://phipster.org/

Genes (25):
FN1, PFAS, SFN, YWHAG, ELAVL1, STAT3, RB1, BRCA1, TERF2, YWHAB, HSPA5, NPM1, B2M, GRB2, SRC, PKM, YWHAE, YWHAH, YWHAZ, RBL1, CD8A, STAT1, SUMO2, RBL2, YWHAQ
